Organism: Rattus norvegicus
Source: miEAA, Published expressed tissue mature

microRNAs (264):
rno-let-7a-1-3p, rno-let-7a-5p, rno-let-7b, rno-let-7b-3p, rno-let-7c-5p, rno-let-7d, rno-let-7d-3p, rno-let-7e, rno-let-7f-5p, rno-let-7i, rno-miR-1-3p, rno-miR-1-5p, rno-miR-100-5p, rno-miR-101a-3p, rno-miR-101b-3p, rno-miR-103-3p, rno-miR-106b-5p, rno-miR-107-3p, rno-miR-10a-5p, rno-miR-10b-5p, rno-miR-1188-3p, rno-miR-1188-5p, rno-miR-122-5p, rno-miR-1224, rno-miR-1249,
rno-miR-125a-3p, rno-miR-125a-5p, rno-miR-125b-5p, rno-miR-126a-3p, rno-miR-126a-5p, rno-miR-127-3p, rno-miR-128-3p, rno-miR-129-1-3p, rno-miR-129-2-3p, rno-miR-130a-3p, rno-miR-133a-3p, rno-miR-133a-5p, rno-miR-133b-3p, rno-miR-133c, rno-miR-134-5p, rno-miR-135a-3p, rno-miR-135a-5p, rno-miR-135b-5p, rno-miR-136-3p, rno-miR-136-5p, rno-miR-139-3p, rno-miR-140-3p, rno-miR-140-5p, rno-miR-141-3p, rno-miR-142-3p,
rno-miR-142-5p, rno-miR-143-3p, rno-miR-144-5p, rno-miR-145-5p, rno-miR-146a-5p, rno-miR-146b-5p, rno-miR-148b-3p, rno-miR-150-3p, rno-miR-150-5p, rno-miR-151-5p, rno-miR-152-3p, rno-miR-154-5p, rno-miR-15b-3p, rno-miR-15b-5p, rno-miR-16-5p, rno-miR-17-5p, rno-miR-181a-1-3p, rno-miR-181a-5p, rno-miR-181b-5p, rno-miR-181c-5p, rno-miR-181d-5p, rno-miR-182, rno-miR-183-5p, rno-miR-185-5p, rno-miR-186-5p,
rno-miR-188-5p, rno-miR-18a-5p, rno-miR-190a-3p, rno-miR-190a-5p, rno-miR-191a-3p, rno-miR-192-5p, rno-miR-193a-3p, rno-miR-1949, rno-miR-195-5p, rno-miR-196a-5p, rno-miR-196b-5p, rno-miR-196c-5p, rno-miR-199a-3p, rno-miR-199a-5p, rno-miR-19a-3p, rno-miR-19b-3p, rno-miR-200a-3p, rno-miR-200a-5p, rno-miR-200b-3p, rno-miR-200b-5p, rno-miR-200c-3p, rno-miR-202-3p, rno-miR-203a-3p, rno-miR-204-5p, rno-miR-205,
rno-miR-206-3p, rno-miR-20a-5p, rno-miR-20b-5p, rno-miR-21-5p, rno-miR-210-3p, rno-miR-211-3p, rno-miR-211-5p, rno-miR-212-3p, rno-miR-214-3p, rno-miR-218a-5p, rno-miR-219a-5p, rno-miR-22-3p, rno-miR-22-5p, rno-miR-221-3p, rno-miR-222-3p, rno-miR-223-3p, rno-miR-224-5p, rno-miR-23a-3p, rno-miR-23a-5p, rno-miR-23b-3p, rno-miR-24-2-5p, rno-miR-24-3p, rno-miR-25-3p, rno-miR-26a-5p, rno-miR-26b-5p,
rno-miR-27a-3p, rno-miR-27b-3p, rno-miR-28-5p, rno-miR-290, rno-miR-291a-5p, rno-miR-296-5p, rno-miR-298-5p, rno-miR-2985, rno-miR-299a-5p, rno-miR-29a-3p, rno-miR-29a-5p, rno-miR-29b-3p, rno-miR-29c-3p, rno-miR-29c-5p, rno-miR-300-3p, rno-miR-300-5p, rno-miR-301a-3p, rno-miR-3085, rno-miR-30a-3p, rno-miR-30a-5p, rno-miR-30b-3p, rno-miR-30b-5p, rno-miR-30c-1-3p, rno-miR-30c-2-3p, rno-miR-30c-5p,
rno-miR-30d-3p, rno-miR-30d-5p, rno-miR-30e-3p, rno-miR-30e-5p, rno-miR-31a-5p, rno-miR-320-3p, rno-miR-322-5p, rno-miR-324-3p, rno-miR-324-5p, rno-miR-326-3p, rno-miR-327, rno-miR-328a-3p, rno-miR-328a-5p, rno-miR-329-3p, rno-miR-33-5p, rno-miR-331-3p, rno-miR-331-5p, rno-miR-335, rno-miR-337-3p, rno-miR-338-3p, rno-miR-340-3p, rno-miR-340-5p, rno-miR-341, rno-miR-342-3p, rno-miR-345-3p,
rno-miR-345-5p, rno-miR-347, rno-miR-34a-5p, rno-miR-34b-5p, rno-miR-34c-5p, rno-miR-352, rno-miR-3544, rno-miR-3546, rno-miR-3547, rno-miR-3549, rno-miR-3557-3p, rno-miR-3558-3p, rno-miR-3559-5p, rno-miR-3562, rno-miR-3564, rno-miR-3573-3p, rno-miR-3580-3p, rno-miR-3584-5p, rno-miR-3588, rno-miR-3593-3p, rno-miR-361-5p, rno-miR-362-3p, rno-miR-362-5p, rno-miR-365-3p, rno-miR-369-3p,
rno-miR-369-5p, rno-miR-370-3p, rno-miR-375-3p, rno-miR-376b-5p, rno-miR-378a-3p, rno-miR-378a-5p, rno-miR-379-5p, rno-miR-381-5p, rno-miR-382-5p, rno-miR-383-5p, rno-miR-409a-3p, rno-miR-423-5p, rno-miR-425-5p, rno-miR-429, rno-miR-433-5p, rno-miR-434-3p, rno-miR-450a-5p, rno-miR-451-5p, rno-miR-466b-2-3p, rno-miR-466b-3p, rno-miR-466b-5p, rno-miR-471-5p, rno-miR-483-3p, rno-miR-483-5p, rno-miR-484,
rno-miR-493-3p, rno-miR-494-3p, rno-miR-497-5p, rno-miR-499-5p, rno-miR-500-3p, rno-miR-505-3p, rno-miR-511-3p, rno-miR-532-3p, rno-miR-532-5p, rno-miR-539-5p, rno-miR-542-3p, rno-miR-542-5p, rno-miR-582-3p, rno-miR-582-5p, rno-miR-598-3p, rno-miR-652-3p, rno-miR-652-5p, rno-miR-664-2-5p, rno-miR-664-3p, rno-miR-667-3p, rno-miR-672-5p, rno-miR-678, rno-miR-702-3p, rno-miR-760-3p, rno-miR-770-3p,
rno-miR-7a-1-3p, rno-miR-7a-5p, rno-miR-7b, rno-miR-872-5p, rno-miR-874-3p, rno-miR-92a-3p, rno-miR-92b-3p, rno-miR-93-5p, rno-miR-96-5p, rno-miR-98-5p, rno-miR-99a-3p, rno-miR-99a-5p, rno-miR-99b-3p, rno-miR-99b-5p

microRNA set: Parotid gland
